# thymus lymphoid tissue

Organism: Mus musculus
Source: Alliance of Genome Resources curated wild-type expression
Aspect: anatomical structure

Genes expressed here (1):
- Tnc (tenascin C): (TS28, immunohistochemistry) PMID:7687262

Identifier: EMAPA:37766
Parent terms: part of thymus
